Gene list: MP_ABNORMAL_LUNG_ENDOTHELIAL_CELL_MIGRATION
Species: Mus musculus
Database: MSigDB 2026.2.Mm, Mammalian Phenotype Ontology
Description: anomaly in the movement of endothelial cells or their precursors to the appropriate location in the pulmonary vasculature
Exact source: MP:0011132

Members (5):
- Aggf1 (angiogenic factor with G patch and FHA domains 1)
- Dcbld2 (discoidin, CUB and LCCL domain containing 2)
- Pecam1 (platelet/endothelial cell adhesion molecule 1)
- Robo4 (roundabout guidance receptor 4)
- S1pr2 (sphingosine-1-phosphate receptor 2)
